transcription factor TFIIIC complex
Gallus gallus, Gene Ontology annotations

A heterotrimeric transcription factor complex that is involved in regulating transcription from RNA polymerase III (Pol III) promoters. TFIIIC contains three conserved subunits that associate with the proximal Pol III promoter element, and additional subunits that associate with sequence elements downstream of the promoter and are more diverged among species. It also functions as a boundary element to partition genome content into distinct domains outside Pol III promoter regions.

Identifier: GO:0000127
Parent terms: is a RNA polymerase III transcription regulator complex
Aspect: cellular component
Evidence codes: IBA biological aspect of ancestor; IEA electronic annotation

Genes annotated directly (6):
- GTF3C1 (general transcription factor IIIC subunit 1): part of, IEA; IBA
- LOC121111906 (general transcription factor 3C polypeptide 4): part of, IEA; IBA
- GTF3C3 (general transcription factor IIIC subunit 3): part of, IBA; IEA
- GTF3C5 (general transcription factor IIIC subunit 5): part of, IEA; IBA
- GTF3C6 (general transcription factor IIIC subunit 6): part of, IBA; IEA
- GTF3C2 (general transcription factor IIIC subunit 2): part of, IBA; IEA
